Gene list: GOBP_REGULATION_OF_PLATELET_DERIVED_GROWTH_FACTOR_RECEPTOR_SIGNALING_PATHWAY
Species: Mus musculus
Database: MSigDB 2026.2.Mm, GO biological process
Description: regulation of platelet-derived growth factor receptor signaling pathway
Exact source: GO:0010640

Members (30):
Src Glrx Lrp1 Hip1 Apod Inppl1 Fshr Il1r1 Hip1r Ptpn2 Cblb Ptprj Nrp1 Apoe Snca F7 Hgs Cbl Il1b Lox Adipoq F3 Ptgir Ndrg4 Npr2
Lrig2 Nherf1 Ift20 Phf14 Myocd
